GO term: cellular response to cortisol stimulus
Species: Macaca mulatta
Database: Gene Ontology annotations
Description: Any process that results in a change in state or activity of a cell (in terms of movement, secretion, enzyme production, gene expression, etc.) as a result of a cortisol stimulus. Cortisol is the major natural glucocorticoid synthesized in the zona fasciculata of the adrenal cortex; it affects the metabolism of glucose, protein, and fats and has appreciable mineralocorticoid activity. It also regulates the immune system and affects many other functions.
Identifier: GO:0071387
Synonyms: cellular response to hydrocortisone stimulus
Parent terms: is a response to cortisol; is a cellular response to glucocorticoid stimulus; is a cellular response to alcohol; is a cellular response to ketone
Aspect: biological process
Evidence codes: IEA electronic annotation

Genes annotated directly (1):
- KLF9 (KLF transcription factor 9): involved in, IEA
